Organism: Homo sapiens
Source: Harmonizome dataset CCLE Cell Line Gene Expression Profiles (part 1 of 2)
Set type: cell line
Association: gene-cell line associations by differential expression of gene across cell lines
Measurement: gene expression by microarray

High expression (1766):
PNLIPRP3, CNTN3, SERPINB5, SCUBE1, LOC100128374, CDRT15L2, AQP6, SNORA71B, PSD, FNDC8, GABRQ, APOL2, FLJ32154, ADAMTS13, GRM4, KRTAP4-5, GNAT1, GJB3, OR52D1, GDF2, HNRNPCL1, GIPR, AMER1, RTEL1-TNFRSF6B, VRTN,
PCDHA10, SLC22A24, SLC6A11, MAP3K10, MAPKBP1, AQP8, MPV17L, SERPINB12, XPC, LOC100506446, HSF4, B4GALT2, PICK1, LOC100505515, SLC5A5, PPP1R3F, G6PC2, CIMAP1D, PRDM11, RPUSD1, SSTR5, MYBPC3, BORCS6, DNAJC5G, ARMC5,
MLN, CAMKK1, SYT8, IL25, KCTD17, PAGE5, NR5A1, LSMEM2, NECTIN1, ENTPD2, NPBWR1, IGFALS, CYP2A7, NUTM1, LINC00028, C20orf173, NECTIN3-AS1, GAL3ST2, TBC1D29P, LHB, LINC00475, GIT1, KMT5C, SPPL2C, FERD3L,
MROH6, ADAMTSL5, SLC4A9, SEMA6C, DSCR10, EPN1, CYP11B2, LINC00308, GHSR, LRRC71, SPEM1, ARVCF, NACC1, NYX, NPFFR1, FLJ40288, FUT5, FAM99B, SSTR3, NEU2, TMEM151A, CEMP1, RNF151, LOC283335, ZRANB2-AS1,
CDKN2A-AS1, TNNI2, COL17A1, GPIHBP1, CDX4, HMGA1P4, ARSA, TMEM190, IL34, OR1F1, LPIN3, TSSK6, SPINT3, PNPLA5, LINC00112, SLC6A17, CFAP157, PER1, PLEKHN1, MIR1-1HG, REST, NTN3, TMUB1, FHIP2B, C16orf78,
GCNT7, KCNH4, POM121L2, IQSEC3, CCL21, CYP11B1, DCDC2B, OR2L1P, C16orf86, KREMEN2, PGLYRP1, SFTPC, HRH2, TEKTL1, TMEM43, RXFP3, CNIH2, GJB5, IQCF6, KLF16, ATAD3C, LINC00445, PLCB3, WDR62, SYNGAP1,
KCNK4, WNT8B, XDH, TEX44, LOC338963, OXER1, RBBP8NL, PRR35, CCDC9, DUOXA2, IQCF3, LOC171391, LOC255654, C20orf181, HPS6, TBL3, PTCH2, KRT17, OR7C2, SLC5A2, CAMK2A, EVX1, GSK3A, ATAD3B, LOC145694,
PTDSS2, POM121L12, RBM12B-AS1, BRWD1-AS1, FAM185A, TBC1D26, LOC729173, TMEM63B, AHNAK2, PRCD, PCDH1, LOC283914, PDCD11, GRIN1, PLXNB1, TTLL9, DKKL1, LOC100286922, ATG2A, NPHP3-AS1, TEX264, VWA7, ATXN8OS, ZNF221, SLC26A6,
GRN, PROP1, ZNF646, PRLH, TREM2, LINC00851, ZAN, IQCF1, COL7A1, NXF5, MBL1P, C6orf47, ASMTL-AS1, ESPNL, SIGLEC8, AGTRAP, SPEG, SEMA3F, ZBTB20-AS1, NLGN2, KRT5, ARRDC1-AS1, PLEKHG3, TMEM184A, PDCD1,
VWA3B, CCDC120, CYP2A6, POLL, STX1B, ASPDH, PAX5, LOC149373, SLC26A1, SCAP, FGFBP1, DOHH, LOC653160, MGAT5B, OR5P3, AIRE, PDX1, TAS1R2, LOC100507562, PROSER3, KCNK16, LOC100133461, IL17RE, CYP2A13, D2HGDH,
IQCC, FREY1, KCNIP3, KRTAP5-9, ZNF205, AMIGO3, CELF3, TAS2R1, LOC100129550, CHRNE, LINGO3, KRABD3, GJC2, TMEM105, ADIG, CRYGA, ELMOD3, SPTBN4, DNAH10, PRX, GOLGA6L2, TRARG1, APOL5, CUL9, LOC100128653,
VWA3A, AQP2, MEPE, KRT3, CABP2, FOXP3, IGHV4-34, SLC9A3, SBSN, TMPRSS5, TCAP, NODAL, ZNRF4, STAB2, LILRA3, EFNB1, SSPOP, CHRNA4, SPATA31G1, SLC22A8, PCDHGA9, MOBP, UMODL1-AS1, GNRH2, ODF1,
CHRNG, SRCAP, KRTAP2-1, LOC100130987, LOC100506858, DYRK1B, CABP4, DHRS7C, DEFB119, TFCP2L1, LOC100507391, LOC100507480, AVPR1B, ITPR3, TMPRSS6, POFUT2, GLUL, C9orf163, SLC12A9, PLCH2, PKD1, RCE1, PIDD1, KHDC3L, PIN1P1,
FBXO24, BMP10, LINC00029, AA06, RTEL1, CROCCP3, KIAA1614, HOXB1, OR3A3, SNORA61, LY6G6E, GPR87, ZBTB7C-AS2, CASZ1, GABBR1, RHO, MRAP, HIGD1B, PLP2, CLSTN3, ZNF598, AOC4P, FGF6, SLC2A9, OR1I1,
TPD52L3, BBC3, SLC16A8, CD109, PLEKHH3, DDB2, TMEM221, YIPF2, FFAR1, SERINC3, BTNL2, WDR6, CBARP, CELA1, MECR, PPM1J, C1QC, POMT2, KCNC3, RIN1, SPACA7, PLA2G4F, SREBF2, SNX33, VWA5B1,
FKBP6, MYL10, NLRP13, VSTM2L, UBE2DNL, POU5F1P4, GAS2L2, CIC, CLBA1, PCDHGC4, RNF215, KCNJ5, LOC100289495, OR7A17, CRACR2A, CCDC197, SLC25A47, DHRS1, IL20RB, KRT6A, PPP1R2C, KCNQ1DN, SLC22A12, APOA4, GGN,
ASCL3, EXOC3L1, OR1G1, MGAT1, GJD2, CROCC, ABHD16B, SPMIP9, ZNF366, SLC49A3, KRT76, CLCNKB, FAM186B, CD82, GDPD2, SENP3, INE1, PNMA8B, BSND, LCE3D, CES1P1, COX6A2, IGHV4-31, AVP, TSGA10IP,
ADAMTS16, LIM2, PNMA3, CAPN11, WDR87, KRTAP4-6, TRPV3, GPR21, CHADL, GPR25, REEP2, SLC27A1, SPACDR, CPLANE2, DNAAF9, MDGA1, GPSM1, TRPV5, GPHA2, LY6G6F, GNAO1-AS1, FBXL9P, TAB1, HAPLN2, KLKB1,
DNM1P46, TPSG1, KRT85, LOC286359, SH3BP1, PSKH2, TMEM161A, BRME1, IP6K2, TPSD1, NISCH, RHOT2, IGHV3-9, CACFD1, ACTL9, FIMP1, CIITA, PWWP2B, TCF25, MRGPRX2, ASIC4, TMEM174, PROM2, PPY2P, PRSS36,
HIP1R, DUOX1, FAM24A, FAM47C, CACNA1I, NOS2, TNFRSF10A, SLC34A1, SLC12A4, ART1, TMBIM1, MAPK15, PGBDF, BICDL1, CCDC70, SRGAP3, LRRC8A, SPACA4, ANKRD19P, SPRN, CYB561D1, PLA2G2E, MIR23AHG, PRSS37, MRPL28,
MASP2, ADAD2, ZMYND15, EPHB4, RBPJL, NPFF, C16orf82, CLCN1, KRT6B, DNASE1L2, C9orf50, HHLA1, STIMATE, TRAPPC14, KCND3, ZNF747, GLIPR1L1, PRR29, SLC22A7, CRHR2, PRSS50, PTCRA, APOA5, PNCK, CD40LG,
HSPA12B, SPRR2G, CSH2, CIMAP1A, LOC728084, NOTCH1, SNPH, TLCD3B, USP49, NXNL1, IGHV2-5, GLP1R, GAA, DLEC1, LINC00615, B3GNT3, MYCBPAP, OR2H1, CD300LG, LBX1, MAP3K6, ACAD10, EBP, APBB1, ASB10,
CFAP74, IGF2-AS, AGER, LOC100130950, DLG4, C22orf42, PLXNA1, S1PR5, LINC00593, LOC100129935, LOC100507560, ACTL7B, SPRY3, PI4K2A, LINC00466, LOC100499194, CD300LB, KLHL40, TMED8, IQSEC2, PCSK4, CHRNB2, LOC729164, CSNK1G2-AS1, PLK3,
FGF23, SLC9A1, GPR101, GML, C20orf141, MMS19, RCOR2, CHST8, MAPK8IP3, PIGQ, CFAP73, DRD4, SEMA6B, KRT79, SLC33A2, CCDC33, TMEM239, RHPN1, PAK6, TULP1, SEBOX, ZNF843, SPATA31E1, HYAL2, TRIM42,
KRT14, LOC340074, CCDC116, GJD3, ARSF, SIL1, MAST4, CDH3, TYRO3P, DHX58, HTR3C, ZBTB7B, CCDC42, SDC1, GJA8, LOC646268, HES2, PRAMEF12, ALOX15B, RGS8, EPO, PROZ, LCE2B, ALS2CL, ARR3,
TRDV3, CYP17A1, TNK1, NFAM1, KRT84, NPAP1, TBATA, PTGER1, NCR2, MLNR, OBP2A, IGF2R, TNK2, FAM187B, CHRM4, NPVF, WWC2-AS2, LINC00293, MANBA, MRNIP, PRKAG3, ACER1, CXCR6, KRT32, MGAT3,
FGFR3, LOC151174, IL5, LINC02907, MBD3L1, LMX1A, BPIFB6, SLC22A13, GJB4, MICALL2, SPRR4, DSC3, PHETA1, ALX4, TRIM61, TMEM59L, ZNF707, LOC286059, MRGPRG-AS1, CRYBB3, GM2A, SLC22A6, ANKRD60, WDR27, LINC00523,
KCTD19, KRTDAP, GK2, MPPED1, RGS12, LRRC43, SLC34A3, PRDM12, LOC100506585, SLC43A2, USHBP1, PRR34, SHBG, ZNF446, SLC31A2, NDOR1, SLC6A7, LOC100506571, MYOG, TNXB, NLRP6, MORN1, P3H2, SRRM2, KIFC3,
OVOL3, ADAM11, ADM2, KIR2DS4, PITX3, SLC28A1, SCP2D1, SLC22A23, ANXA2P3, FLT4, HAP1, C2CD4B, GATD1, DOLPP1, KCNC2, ZP4, LOC400548, FAT2, CHST5, CRX, CRYGC, WFDC12, DES, OBP2B, XIRP1,
HK3, CRCT1, CELA3A, FAM169BP, PI16, FGF16, GIGYF1, SSC4D, PKD2L1, PRSS53, SCPEP1, CSH1, OMP, LOC100652768, KCNK9, ADAM15, LINC02716, MGC34800, LRRC45, ORMDL2, HOOK2, CAGE1, LPO, MUL1, PRMT8,
CLSTN1, ITIH1, PSPN, TRIM17, EVI5L, IGHV3-7, NOXA1, CLCN6, EVC, KCNAB3, S1PR2, KRT19P2, TNFRSF25, GOLGA4, SCN2B, A4GALT, KRTAP19-3, TSSK4, DIPK2B, FCGR3B, OR6B1, ASPRV1, VENTX, CRYGB, LINC00319,
MYOZ1, GTF3C1, SPRR1A, MVK, MMP25, CRTC1, TACR2, MRGPRX3, LGI4, OPN1SW, KLK9, FITM1, CDSN, CDH15, CDPF1, TPSAB1, SLC39A13, GSDMC, ARHGAP33, RFNG, NGB, CIROZ, PLD2, XYLT2, ZNF865,
DPPA5, COL16A1, MIGA2, LRFN4, TBX4, TMEM8B, FBXO44, CARMIL3, HMGCR, SDC4, ELOVL1, MIDN, IL13, CRHR1, LDLR, MARCO, GSG1L, OR10A4, LOC574538, LOC286083, IFNE, NMRK2, NOVA2, ACSS2, C1QTNF9,
CYP4F12, SLC38A2, PCSK9, CEND1, CEP170B, FKBP10, CLEC4M, CCL16, MYL3, HAO2, KLHL25, DLK2, STAC2, NLGN3, MYF5, POU4F3, LTB4R, GRIN2C, FSCN3, KIRREL3-AS3, RASGEF1C, DKFZp451B082, ANGPT4, GPRIN1, FSHR,
KCNK7, TRBV7-3, ZNF524, GRK1, MYH13, ZSCAN20, IGHV1-46, LGI3, SMTNL1, LMX1B, PLIN4, MIR205, UPF1, COL20A1, LHX4, WDR97, TBC1D21, C22orf31, KRT16, NEU4, C3orf22, MIRLET7BHG, LINC00307, RGS6, SLC11A1,
TRIM46, ABCF3, SYT7, CIDEA, MLXIPL, CD207, ANKRD24, PAQR7, RBM6, MMP14, CPNE6, PLIN5, NTN1, FXR2, CRYAA, LOC100506374, INSL5, NPIPB15, SIRT6, LRP11, LPAR2, LYNX1, LINC01554, CDH22, TTLL10,
IGLV4-60, LMAN1L, TRAV12-2, WFDC11, H1-7, SHISA7, PROK1, CLDN19, RNF149, GPR153, PNPLA7, SCNN1G, RDH8, ZNF683, ABCG8, TWF2, SUSD6, GALR3, JPH2, NOBOX, KCNA6, EPHA8, NANOS2, AHDC1, BCAN,
LOC339666, LGI2, SKIC2, HHATL, KCNQ2, TMEM187, OR3A2, RTN4RL1, OR7A10, RIPPLY1, HMX1, A2ML1, C1QA, DRD2, MDM2, LACRT, LAMB3, CHRNA2, EXOC3L2, ARFGAP1, ATP12A, PERM1, LHX3, DHH, LINC01555,
XCR1, NXPH3, RHBDF2, PLA2G2D, CD276, DZIP1L, CACNG1, IGLV1-40, LYZL4, TM9SF4, KLK14, TTC12, FGF21, CASR, COL11A2, HDAC5, TUT1, SIGLEC9, MRM1, MMP28, TP53AIP1, SDK2, ITGA10, GDF9, SELENOO,
GUCA2B, OR10H2, DUSP21, DRC3, OR10H1, CPNE7, LOC339807, TNPO2, ACP4, SLC9A5, IGLV3-10, AAA1, RAB3IL1, HMGXB3, ZNF449, FADS3, TMEM277P, EPX, IGHMBP2, KCNJ9, BPESC1, CARTPT, FLNB, ITGA6, KCNS2,
CLCA2, CNMD, ARHGEF25, TCF15, TLR2, RIMS4, SLC35D1, DGCR2, LOC389332, PRRC2A, CD101, PLSCR2, PPBPP2, IGLV3-1, BEST2, LOC100507403, AANAT, PARP10, NPHP4, PCDHGC3, LINC00482, TOM1L2, BRSK1, PIEZO1, TRBV7-8,
CHRDL2, TAMALIN, CCNP, REG3G, SLC13A2, SLC30A2, CYP3A4, SULF2, CNTN2, CCL19, TJAP1, TRIM50, TSPAN16, ZNF358, HTR7, CTSV, DUSP7, LINC00685, GRM2, SMO, HAPLN3, IHO1, PCDHGC5, S100A3, OTOF,
LPAR3, TXNDC2, PRNT, LCE1B, CMTM1, REG3A, PRPF40B, CD209, RAX, APLNR, B3GNT6, SEC14L2, SGTA, SLC25A28, TRIM54, KANK3, TNFRSF10B, PEX11G, ACTL7A, SFI1, PIAS3, ABTB2, FCHSD1, SP6, TMEM63C,
P2RX2, MICA, SCGB3A1, ECE1, LOC440117, ZNF219, VAV2, POGLUT1, CES4A, HAAO, FPGS, ATP10D, CBY2, SFRP5, C1orf35, LRRC25, REC114, ADAM6, NIBAN2, KRT82, FLRT3, UROC1, CARD18, TRIML1, TNFRSF10C,
MZF1, A4GNT, FGF11, INSRR, CYP4F2, ZFC3H1, REM1, DNAJB8, FTCD, SRRM3, PUM3, CRYBB2, TM7SF3, LOC100506047, CACNA1G, APCS, MCHR1, ESRRB, ENTPD6, LINC01599, TSPAN9, BAIAP3, COX6B2, DLL4, PTH2,
CXCL9, WDFY2, CABP1, CRYBG2, FBXO2, TYSND1, ADAM20, FAM181A-AS1, TAAR5, WFIKKN2, ZCCHC13, PDE6H, OPALIN, PEBP4, C10orf67, ARAP1, TMEM129, TP53I13, PAX1, MAP2K7, NRL, PIGG, IP6K1, DNMT3L, MYO9A,
HK1, SLC30A3, CST8, DSG3, LINC01550, AVPR2, SPATA31H1, ADGRB1, NME3, VSIG4, EPCIP, ARHGEF4, AMFR, TSPYL2, LOC100506557, KRT74, DCSTAMP, FAM151A, LOC100505711, LOC100130815, PIRT, WNK2, CYP21A2, MAPK8IP2, ASPG,
EXTL3, KRTAP2-4, UFSP1, LMTK1, PRR22, BMP8A, SERPINA2, ALPI, GRIK3, TSPAN14, GPR135, CEP164, HOXD12, MRRF, CMTR1, PIK3R2, KRT37, SAMD4B, HTR6, HRG, SLURP1, USP19, SPTB, ZFTRAF1, SLC7A10,
FGF8, COQ8B, MSMO1, DRC1, CTRB2, PLEKHA4, CACNA1F, NHLRC4, MYL7, ERVV-1, HBM, TBX10, LINC01565, FAM181A, ROBO4, ANGPTL8, E4F1, RFPL3, DTX2P1-UPK3BP1-PMS2P11, TRIM11, NEUROG1, ADCY8, ACACA, SESN1, SLCO1C1,
MINK1, PDYN, ATXN7L3, PTPRU, CYP2W1, MOS, POU5F1P3, FASN, TTLL11, SLC38A3, KIAA1755, LHX5, SPANXA2-OT1, MST1R, SCGB2B2, ST6GALNAC2, CRYBG1, GLTPD2, LEMD2, KRT77, MRGPRX4, LOC100505774, PWP2, FAM186A, SYT2,
DOLK, PKP1, ABCB8, TEX2, KAT2A, APLN, FBXL19-AS1, INSL3, AMN, BCL6B, LOC340357, SAXO4, TPT1-AS1, SCRN2, CST9L, LOC155060, LRTM1, FBLIM1, SIGLEC11, AVPR1A, CFAP221, FBXW7, EXOSC7, SPRR1B, LYPD5,
SLC75A1, C8orf74, MSI1, GFRA4, ART5, HSD11B1L, SACK1C, TEX26-AS1, SARDH, ADARB2, HTR5A, SLC5A8, SYTL1, CNGB1, LURAP1, KRT15, RCVRN, ANKRD13D, UBQLNL, NEUROD2, REG1CP, CRYBB1, ITGB4, CHRM5, C1QTNF12,
GP1BA, MS4A2, ADARB2-AS1, TREML1, MDFI, DDRGK1, TIGD5, SLC46A1, FOXN4, TSPAN10, ZNF692, FRMPD3, TNFSF9, CDH13, PRSS54, B3GNT8, RPL3L, TMEM101, SLC5A10, FAM110D, ROM1, AMHR2, HDAC7, NPC1, CLDN5,
CXCR3, RHD, HCG4B, BCO2, BDKRB2, ATOH1, PRM2, GZMM, ANP32CP, LINC00163, VWF, PSORS1C1, PLEKHG5, MAPK11, SEMA7A, RFX1, QSOX2, C11orf86, GPBAR1, AGXT2, PTGS1, PLAC4, LINC01023, SCAF1, KRT73,
LOXHD1, EMC4, SNORD104, CSF3, TGM1, KLK4, LOC100507201, SIGLEC16, PLPPR2, GAL3ST4, OSBPL5, LDB1, DDX31, SIRT2, PKLR, PRSS30P, LCNL1, DIO3, TRAF2, THSD4, ABCA7, PDE4C, OPN4, APOC1P1, TNFRSF4,
SCNN1A, PDE1B, CA7, ZRSR2, SCN4B, MAFG-AS1, GPR6, BARX2, RER1, OR2S2, MYO7A, PPL, STIM1, HTT, CSHL1, MAN2C1, CHIT1, STT3A, ACHE, CDHR2, MRGPRX1, CEPT1, NHERF4, ERG28, ITPKC,
CARD14, HAMP, PRR18, RNF212, OR10A3, PODNL1, H1-8, SSBP4, ERMARD, PERP, TUBA8, TMEM132E, ZNF337, HSPB9, CD8B, COL4A6, C14orf180, TNS4, CTF1, KRT36, HTR1E, RAET1E, CCDC88B, SERPINF2, DSCAM,
FSHB, SGCA, LINC00574, CYMP, TMED3, MYH7, SPATA12, LOC100505835, CTSC, ARTN, SLC25A35, CRNN, AMZ1, RNF175, TRIM40, MORN5, LIPE, XPNPEP2, ESYT1, KCNH1, TPH1, ANKS3, WNT10B, PIANP, LOC284395,
ATP1A1, POU3F1, SRARP, SULT1E1, DLG5, BPIFB2, GABRA6, LOC100506679, ISM2, TNFRSF13C, TMEM120B, TDRG1, CABP5, TMEM40, OR2C1, ANO7, GPR62, LDAF1, TAP1, GFAP, LILRA5, LOC100507630, DAB1, GGT7, MADCAM1,
PLB1, OPRM1, EDA2R, FUT7, P2RY4, IFNA6, KCNA5, LOC388692, SERINC2, HCRTR2, GPR107, TMEM51, ALDH4A1, HEATR5B, SPATA46, TSPYL3, CFAP97D1, KCNN4, SUN5, CRB2, ATRN, BFAR, GPR52, ANGPTL4, SERPINA9,
CFAP206, GALP, SRMS, PAQR4, OR2F1, HIF3A, ITPRID1, INPP5D, PTGIR, SQLE, EIF3A, TRIM10, PCBP1-AS1, TRIM67, TAS1R1, LPCAT3, LRRC3, FURIN, GP2, IL4R, OPRL1, TRAV8-6, LOC100507277, ZSWIM3, SELP

Gene set: HMEL
cell line derived from breast (Cancer Cell Line Encyclopedia)
